# Subfertility

Organism: Homo sapiens
Source: DisGeNET, curated associations
Class: Disease or Syndrome

Associated genes (5):
- LEPR (leptin receptor): score 0.30; CTD; 1 papers
- PTGER2 (prostaglandin E receptor 2): score 0.30; CTD; 1 papers
- KL (klotho): score 0.30; CTD; 1 papers
- EHMT2 (euchromatic histone lysine methyltransferase 2): score 0.30; CTD; 1 papers
- TTC19 (tetratricopeptide repeat domain 19): score 0.30; CTD; 1 papers

UMLS: C0729353
